GO term: dol-P-Man:Man(2)GlcN-acyl-PI alpha-1,2-mannosyltransferase activity
Species: Drosophila melanogaster
Database: Gene Ontology annotations
Description: Catalysis of the transfer of an alpha-D-mannosyl residue from dolichol-P-mannose to Man(2)-GlcN-acyl-PI, forming an alpha-(1->2)-D-mannosyl-D-mannose linkage. This transfers the third mannose to the GPI precursor.
Identifier: GO:0120564
Synonyms: glycosylphosphatidylinositol-mannosyltransferase III activity; GPI-MT-III activity
Parent terms: is a alpha-1,2-mannosyltransferase activity; is a GPI mannosyltransferase activity
Aspect: molecular function
Evidence codes: ISS sequence or structural similarity

Genes annotated directly (1):
- PIG-B (Phosphatidylinositol glycan anchor biosynthesis class B): enables, ISS
